# Atherosclerotic Parkinsonism

Organism: Homo sapiens
Source: DisGeNET, curated associations
Class: Disease or Syndrome

Associated genes (12):
- BCHE (butyrylcholinesterase): score 0.30; CTD; 1 papers
- CNR2 (cannabinoid receptor 2): score 0.30; CTD; 1 papers
- GDNF (glial cell derived neurotrophic factor): score 0.30; CTD; 1 papers
- NOS2 (nitric oxide synthase 2): score 0.30; CTD; 1 papers
- PRKN (parkin RBR E3 ubiquitin protein ligase): score 0.30; CTD; 1 papers
- ABCB1 (ATP binding cassette subfamily B member 1): score 0.30; CTD; 1 papers
- PON1 (paraoxonase 1): score 0.30; CTD; 1 papers
- RGS2 (regulator of G protein signaling 2): score 0.30; CTD; 1 papers
- SHH (sonic hedgehog signaling molecule): score 0.30; CTD; 1 papers
- TFAM (transcription factor A, mitochondrial): score 0.30; CTD; 1 papers
- ATP13A2 (ATPase cation transporting 13A2): score 0.30; CTD; 1 papers
- FMC1 (formation of mitochondrial complex V assembly factor 1): score 0.30; CTD; 1 papers

UMLS: C0751415
